Organism: Mus musculus
Source: Enrichr library MGI Mammalian Phenotype Level 4 2024
Set type: genes associated with a phenotype
Resource: http://www.informatics.jax.org/

Genes (9):
Atp2b2 Cacna1d Cdh23 Cldn14 Gfi1 Kcne1 Msrb3 Pou4f3 Wfs1

Gene list: Absent Outer Hair Cell Stereocilia MP:0004530
